Organism: Mus musculus
Source: miEAA, miRWalk GO mature

microRNAs (12):
mmu-miR-134-5p, mmu-miR-15a-5p, mmu-mir-100, mmu-miR-149-5p, mmu-miR-709, mmu-let-7b-5p, mmu-miR-101a-3p, mmu-miR-17-5p, mmu-miR-340-5p, mmu-miR-9-5p, mmu-miR-103-3p, mmu-miR-181a-5p

microRNA set: GO0046889 positive regulation of lipid biosynthetic process
